# CAG codon-amino acid adaptor activity

Organism: Nakaseomyces glabratus CBS 138
Source: Gene Ontology annotations
Aspect: molecular function
Evidence codes: ISM sequence model

A triplet codon-amino acid adaptor activity that recognizes a CAG codon.

Genes annotated directly (2):
- tQ(CUG)1 (tRNA-Gln): enables, ISM PMID:9023104
- tQ(CUG)2 (tRNA-Gln): enables, ISM PMID:9023104

Identifier: GO:0033428
Parent terms: is a triplet codon-amino acid adaptor activity
